SOX21 (Homo sapiens): relations recorded in curated interaction databases

SOX21 interacts with APPBP2 (BioGRID) [PMID 33961781]; C1QBP (BioGRID) [PMID 33961781]; EWSR1 (BioGRID) [PMID 33961781]; MYC (BIND) [PMID 12808131]; NANOG (BioGRID) [PMID 26687479]; POU5F1 (BioGRID) [PMID 26687479]; RBMXL1 (BioGRID) [PMID 33961781]; RIOX2 (BioGRID) [PMID 33961781]; SOX2 (IntAct/BioGRID) [PMID 26186194, 28514442, 30442713, 33961781, 34732716]; SOX7 (IntAct) [PMID 35016035]; USP10 (BioGRID) [PMID 36335356].